Gene set: Oculodentodigital dysplasia
Species: Homo sapiens
Database: Enrichr library Jensen DISEASES
Set type: genes associated with a disease
Resource: http://diseases.jensenlab.org/

Genes (13):
PKIB, YIPF4, GJB2, GJA1, GJB4, GJC1, GJB1, RWDD1, LORICRIN, GJA5, KPNA5, GJB3, GJA4
